500 genes up-regulated by SARS-CoV-2 in human Calu3 cells at 24h from GSE148729 s1 polyA
Homo sapiens, Enrichr library COVID-19 Related Gene Sets 2021

Study: GSE148729
Set type: gene sets from coronavirus studies: infection signatures, host interactors and screen hits
Resource: https://maayanlab.cloud/covid19/

Genes (497):
ETS2, SNPH, TNFRSF10B, PPP1R15B, KLF6, RYR2, CITED2, PER1, ARRDC3, APOL1, SEMA3A, ZEB2, NKX3-1, DUSP5, ZNF292, CYLD, LGALS9, OAS3, PPP4R4, CXXC4, LAMP3, IFIT2, PSME1, TNFRSF9, CREB5,
IFI16, IDO1, HIVEP2, GCH1, GADD45A, BMP2, GLCCI1, NLRC5, USP43, IFNA7, CYP2B6, DDX60L, COL16A1, BATF2, MMD2, NAPA, PSMB8, CASP1, CSF1, RNF19B, ICAM1, ADM, TRIM38, GSDMB, HAS2,
FAP, BLTP3A, TNFRSF10A, GIMAP2, TNFSF13B, TRIM14, JUN, CXCL10, XRN1, MED12L, TNFAIP3, RICTOR, IFNL3, SHROOM2, TNFAIP2, TYMP, CIITA, IL22RA1, SLC25A28, RSAD2, SYDE1, IRAK2, REV3L, IER5, FZD4,
GRB10, DIRAS3, HLA-DRB1, TLK2, TLR3, CD2AP, SLC1A3, TRIM25, BTN2A2, NFKBIE, CD47, TRAFD1, PSME2, CDKN1A, TRIM21, IFNB1, GCA, RELB, ZFP36, RGMB, HLA-A, DND1, ETV3, PARP10, CASP7,
LAP3, APOBEC3G, NOCT, CFH, ENDOD1, PMAIP1, FNDC3A, NFKB2, IRF1, ARHGAP24, CPXM1, HES4, TRIM56, IKZF3, CMPK2, SMURF1, MASTL, HERC6, C3, FAS, IFITM2, FOSL2, PPP1R15A, ERAP1, GBP5,
BBC3, PPM1K, PLA2G4C, PML, EPHA4, HLA-DMB, CEBPD, ZC3H12C, REL, ARHGEF28, PARP14, PSMB10, BTN3A3, MLKL, SP140L, SAMHD1, DUSP8, PODXL, IGF2, IFI44L, DNAJB4, SERTAD1, BCL10, HLA-DOB, INHBA,
ID3, TAPBPL, SRPK2, PDZD2, BACH2, NMI, MAFF, DCP1A, CEBPB, SAT1, PIK3R3, CFAP57, DUOX1, OTUD1, PTGER4, EGR1, SERPINB2, TNFSF10, APOL3, IFNL1, DUSP1, PLXNA2, CD68, GBP4, ISG20,
UBA7, NFKB1, KRT17, HSPA6, GBP3, DHX58, B3GNT5, CSRNP1, STC2, TRIB1, HERPUD1, EREG, RCAN1, HAPLN3, SLC15A3, MYD88, KCNV1, NAV2, TRIM5, BAZ1A, SMCHD1, NT5E, PARP8, TMEM62, IFI27,
RASGEF1B, MOB3C, CIMAP1B, IFITM1, CNP, NR4A3, KRTAP4-6, TNFSF15, TRIM26, HERC5, CYP2J2, RBCK1, DCLRE1C, THEMIS2, EHD4, OPTN, SIPA1L2, SAMD9, ATP4A, BLZF1, ERAP2, KIAA1217, PCGF5, CCL20, RASGRP3,
LTA, TGM2, CCL3, KLF4, IFI6, PATL1, ADRB2, CXCL3, PELI1, ARID4B, TTC9B, ZBTB20, NFE2L3, NCALD, RTP4, SPRY2, IL15RA, SESN2, TEP1, CXCL11, XBP1, CX3CL1, B4GALT5, ZCCHC2, GPT2,
ARRDC4, IFIT1, DICER1, ASAP1, SP100, APOL4, IL4I1, KSR1, SOCS1, ZNF462, TRPC4, NEURL3, BRD2, IFITM3, CHD2, STK10, TRIM22, FOXO1, UBN2, OASL, C4A, FOSL1, GPBP1, MAFG, ADAM8,
PTX3, HLA-E, SAA2, OGFR, DAB2IP, ZBED5, CXCL8, GBP1, B2M, SPAG9, JAK2, FLT3LG, IL1A, ZNFX1, MB21D2, NEDD1, BAZ2B, TNF, BDNF, CEACAM1, BTN3A1, AREG, LGALS3BP, LGMN, RSRC2,
TSC22D2, MAP4K4, MOV10, ADAR, MXD1, CYP1A1, IFIT5, ZC3HAV1, TRIM31, DNAH17, TAP1, SYNE1, BIRC3, LIF, C1S, SH3KBP1, ZNF267, MDK, RIGI, AFAP1, SEC16B, MCL1, CXCL2, IL10RA, TAPBP,
FST, PARP9, COL11A2, NFKBIA, TRANK1, ISG15, CPEB3, ARL5B, HLA-DPA1, HSCB, IGFBP4, RNF213, CHAC1, BST2, EPSTI1, HLA-B, MYCBP2, NCOA7, XAF1, ZNF274, GNB4, SERPINB9, UBE2L6, N4BP1, IFI35,
HLA-DRA, AMBRA1, USP18, ARL14, TRAF1, KCNN1, HSH2D, KLHL29, NPTX1, OAS2, SP140, DUSP10, TNIP1, TMEM140, HLA-C, TXNIP, HLA-DRB3, IFI44, CSAG3, ZNF697, RLF, HLA-DQB1, FRS2, NUAK2, IFIT3,
TIPARP, DTX3L, LY6E, APOL6, RND3, ITPKC, SEMA7A, FLRT3, IL6, ZNF317, HDAC9, PARP12, SAMD9L, TRIM69, KDM6A, IRF7, STAT2, PSMB9, PTGS2, MAP3K8, INO80D, DDX60, PARP3, PHF11, ANGPT2,
TDRD7, SLC12A7, CSF3, NFKBIZ, SDC4, IL32, PRKD2, FA2H, RAB24, PHACTR4, MT2A, ATF3, ITGAM, SOCS3, ZBP1, FMR1, SECTM1, CDK17, MX1, CD274, GTPBP1, ST3GAL2, HSPB8, RANBP3L, NEDD4,
CCL5, PIK3AP1, CPEB4, NEDD9, RNF149, OAS1, PTGER2, DNPEP, NUB1, ZNF503, CARD16, IRF9, HBEGF, BTC, BACH1, ANKRD33B, EXT1, CDC14A, PNPT1, CASP8, PLEKHA4, HLA-F, NAMPT, ZC3H12A, ASNS,
CFLAR, SCN3A, SLFN5, IFNL2, IFIH1, STAT1, NT5C3A, NOD1, WFDC5, ARAP2, EIF2AK2, UNC93B1, PLAUR, CD74, CCNL1, SP110, TAP2, PNRC1, RPS6KC1, UBD, CMTR1, HIPK3, ACTN2, SLC71A1, PLSCR1,
NKAIN1, DAPP1, SNIP1, GMPR, CTSS, MX2, RIPK2, ABL2, CFB, LRP2, LPA, ETV7, SPATA2, CD55, KMT2C, BTN3A2, IFI30, USF1, APOL2, HELZ2, GDF15, ACKR4
